Disease: 46,XY sex reversal 7
Species: Caenorhabditis elegans
Database: Alliance of Genome Resources disease annotations
Description: A 46 XY sex reversal characterized by an XY karyotype, phenotypically female genitalia and failure to develop secondary sexual characteristics at puberty including menstruation that has material basis in homozygous or compound heterozygous mutation in DHH on chromosome 12q13.12.
Identifier: DOID:0111774
Synonyms: DHH-related 46,XY gonadal dysgenesis, complete; DHH-related 46,XY gonadal dysgenesis, complete or partial; DHH-related 46,XY sex reversal, partial or complete; GDXYM; SRXY7; XY gonadal dysgenesis, male limited
Parent terms: is a autosomal recessive disease; is a 46,XY complete gonadal dysgenesis
Evidence codes: IEA electronic annotation

Associated genes (10):
- wrt-8 (Warthog protein 8 N-product): implicated via orthology, IEA based on DHH (Hsa)
- wrt-4 (Warthog protein 4 N-product): implicated via orthology, IEA based on DHH (Hsa)
- qua-1 (Protein qua-1): implicated via orthology, IEA based on DHH (Hsa)
- grd-1 (Ground-like domain-containing protein): implicated via orthology, IEA based on DHH (Hsa)
- hog-1 (HintN domain-containing protein): implicated via orthology, IEA based on DHH (Hsa)
- grd-11 (GRounDhog (hedgehog-like family)): implicated via orthology, IEA based on DHH (Hsa)
- wrt-7 (Warthog protein 1): implicated via orthology, IEA based on DHH (Hsa)
- wrt-6 (Warthog protein 6 N-product): implicated via orthology, IEA based on DHH (Hsa)
- grd-2 (Ground-like domain-containing protein): implicated via orthology, IEA based on DHH (Hsa)
- wrt-1 (Warthog protein 1 N-product): implicated via orthology, IEA based on DHH (Hsa)
